Organism: Homo sapiens
Source: DisGeNET, all sources
Class: Disease or Syndrome

Score 0.3 or more (3):
- PCCA (propionyl-CoA carboxylase subunit alpha)
- PCCB (propionyl-CoA carboxylase subunit beta)
- SLC22A5 (solute carrier family 22 member 5)

Score 0.1 to 0.3 (2):
MCCC2 UQCRFS1

Score below 0.1, mostly text-mined (12):
CRYGD, AFP, GPX3, HIF1A, KCNE1, LIG4, MMUT, OGG1, TTR, PSAT1, ARID4B, NAGS

Disease: Propionic acidemia
UMLS: C0268579
